Miglustat
Homo sapiens, DSigDB

Evidence: approved drug, ChEMBL activity

Targets (1):
- GANAB (glucosidase II alpha subunit)
